# NBSUSSR

Organism: Homo sapiens
Source: Harmonizome dataset COSMIC Cell Line Gene CNV Profiles
Set type: cell line
Association: gene-cell line associations by copy number variation of gene across cell lines
Measurement: copy number variation by microarray

A immortal human cell line cell that has the characteristics: Isolated from a patient with hiper dopaminemia andnorepinephrinemia. (Cell Line Ontology, CLO_0050117)

Low copy number (5):
GSTTP2, LOC391322, GSTT1, PSG4, LOC284344
